GO term: tRNA pseudouridine synthesis
Species: Xenopus tropicalis
Database: Gene Ontology annotations
Description: The intramolecular conversion of uridine to pseudouridine in a tRNA molecule.
Identifier: GO:0031119
Parent terms: is a pseudouridine synthesis; is a tRNA modification
Aspect: biological process
Evidence codes: IBA biological aspect of ancestor; IEA electronic annotation

Genes annotated directly (4):
- LOC100490752 (tRNA pseudouridine synthase A): acts upstream of or within, IEA | involved in, IBA
- pus1 (pseudouridylate synthase 1): acts upstream of or within, IEA
- pus3 (pseudouridine synthase 3): involved in, IBA
- pusl1 (pseudouridine synthase like 1): involved in, IBA
